cell-matrix adhesion
Rattus norvegicus, Gene Ontology annotations

The binding of a cell to the extracellular matrix via adhesion molecules.

Identifier: GO:0007160
Parent terms: is a cell-substrate adhesion
Child terms with annotated genes: cell-matrix adhesion involved in ameboidal cell migration (2); calcium-independent cell-matrix adhesion (3); calcium-dependent cell-matrix adhesion (2); mesangial cell-matrix adhesion (2); focal adhesion assembly (32); smooth muscle cell-matrix adhesion (2); endothelial cell-matrix adhesion (1); synaptic membrane adhesion to extracellular matrix (1)
Aspect: biological process
Evidence codes: IBA biological aspect of ancestor; IDA direct assay; IEA electronic annotation; IMP mutant phenotype; ISO sequence orthology; ISS sequence or structural similarity

Genes annotated directly (19):
- Bcan (brevican): involved in, IDA PMID:11208904
- Cd63 (Cd63 molecule): involved in, ISS; IEA; ISO
- Cntn2 (contactin 2): involved in, IDA PMID:2317872
- Emp2 (epithelial membrane protein 2): involved in, ISS; ISO
- Fgg (fibrinogen gamma chain): involved in, IBA; ISO
- Fn1 (fibronectin 1): acts upstream of or within, ISO | involved in, IMP PMID:12388756; IBA; IEA
- Hpse (heparanase): involved in, IBA; ISO
- Itga6 (integrin subunit alpha 6): acts upstream of or within, ISO | involved in, ISO
- Itgb1 (integrin subunit beta 1): acts upstream of or within, ISO | involved in, IBA; IEA; ISO
- Itgb3 (integrin subunit beta 3): acts upstream of or within, ISO | involved in, IBA; IEA; ISO
- Itgb4 (integrin subunit beta 4): involved in, IEA; IBA; ISO
- L1cam (L1 cell adhesion molecule): involved in, ISS; ISO
- Lims1 (LIM zinc finger domain containing 1): acts upstream of or within, ISO | involved in, IEA; ISO
- Lypd3 (Ly6/Plaur domain containing 3): acts upstream of or within, IDA PMID:15729693
- Mkln1 (muskelin 1): involved in, ISS; ISO
- Nid1 (nidogen 1): acts upstream of or within, ISO | involved in, IEA
- Nid2 (nidogen 2): acts upstream of or within, ISO | involved in, IEA; IBA
- Tns1 (tensin 1): involved in, IDA PMID:8325835
- Vtn (vitronectin): acts upstream of or within, ISO | involved in, ISO

Genes annotated directly: acts upstream of or within, ISO | involved in, IBA (6):
Tnn Itga2b Cd96 Frem1 Otoa Itgb6

Genes annotated directly: acts upstream of or within, ISO (17):
Rhoa Jam3 Zfp469 Ccn2 Sirpa Gp5 Agt Anxa2 Ctnnb1 Mia Cdk5 Eda Srf Npnt Bcl2l11 Tnxb Tek

Genes annotated directly: involved in, IBA; IEA; ISO (9):
- Itga1 (integrin subunit alpha 1)
- Itga4 (integrin subunit alpha 4)
- Itgb2 (integrin subunit beta 2)
- Fgb (fibrinogen beta chain)
- Itga10 (integrin subunit alpha 10)
- Itgb7 (integrin subunit beta 7)
- Itgav (integrin subunit alpha V)
- Itga2 (integrin subunit alpha 2)
- Itgal (integrin subunit alpha L)

Genes annotated directly: involved in, IBA (15):
- Strc (stereocilin)
- Itgad (integrin subunit alpha D)
- Itga7 (integrin subunit alpha 7)
- Frem2 (FRAS1 related extracellular matrix 2)
- Ilk (integrin-linked kinase)
- Itga9 (integrin subunit alpha 9)
- Msln (mesothelin)
- Itgax (integrin subunit alpha X)
- Fras1 (Fraser extracellular matrix complex subunit 1)
- Mslnl (mesothelin-like)
- Fermt1 (FERM domain containing kindlin 1)
- Itgae (integrin subunit alpha E)
- Itgbl1 (integrin subunit beta like 1)
- Cd34 (CD34 molecule)
- Frem3 (FRAS1 related extracellular matrix 3)

Genes annotated directly: involved in, IEA; ISO (10):
- Adamts12 (ADAM metallopeptidase with thrombospondin type 1 motif, 12)
- Angptl3 (angiopoietin-like 3)
- Bcam (basal cell adhesion molecule (Lutheran blood group))
- Emilin1 (elastin microfibril interfacer 1)
- Fermt2 (FERM domain containing kindlin 2)
- Itgam (integrin subunit alpha M)
- Itgb5 (integrin subunit beta 5)
- Rsu1 (Ras suppressor protein 1)
- Vcam1 (vascular cell adhesion molecule 1)
- Zyx (zyxin)

Genes annotated directly: involved in, ISO (15):
- Itgb1bp1 (integrin subunit beta 1 binding protein 1)
- Madcam1 (mucosal vascular addressin cell adhesion molecule 1)
- Itga8 (integrin subunit alpha 8)
- Itga11 (integrin subunit alpha 11)
- Tmem8b (transmembrane protein 8B)
- Hoxd3 (homeo box D3)
- B4galt1 (beta-1,4-galactosyltransferase 1)
- Rac1 (Rac family small GTPase 1)
- Plaur (plasminogen activator, urokinase receptor)
- Col3a1 (collagen type III alpha 1 chain)
- Fga (fibrinogen alpha chain)
- Col13a1 (collagen type XIII alpha 1 chain)
- Adam9 (ADAM metallopeptidase domain 9)
- Tiam1 (TIAM Rac1 associated GEF 1)
- Tsc1 (TSC complex subunit 1)

Genes annotated directly: involved in, IEA (5):
Sned1, Epdr1, Svep1, Muc4, Tecta

Shown not to apply (1):
- Itgb8 (integrin subunit beta 8): involved in, ISO

Further genes annotated to more specific terms (36):
Ptprk Cdh11 Src Actn3 Whamm Arhgap6 Sorbs1 Rcc2 Bcl2 Pip5k1a Ddr1 Thsd1 Ptk2b Trpm7 Taok2 Actn1 Cttn Thy1 Pdpk1 Tesk2 Pecam1 Coro2b Pxn Ston1 Rhpn1
Cgnl1 Vwa2 Dag1 Dlc1 Ajuba Tspan11 Bcr Actn2 Rhod Ccl21 Peak1
